HESX1 (HESX homeobox 1)
Homo sapiens, ChEA3 tissue library, retina

Content: genes co-expressed with the factor in samples of this tissue

Co-expressed genes (300):
TMEM123 GLT8D1 MRPL44 WDR53 ABITRAM FCF1P2 CNOT11 AC006449.1 AC006449.2 SPCS2 SMIM10L1 CH17-140K24.5 STAMBP SLC18B1 ANXA9 UBE2D2 CFAP144 RWDD2A PRRC1 SUMO1 RMDN1 ADH5 MAGOH SLC71A1 HPF1
RP11-134F2.8 RP4-657E11.10 CAAP1 BTF3L4P2 RP11-603J24.9 GORAB RNF139 ZNF706 UBE2R2 PTGES3 COMMD2 SLC35A1 SLC35B3 SYF2 ZNF816-ZNF321P AC084219.2 GAR1 TMSB4XP6 MARCHF5 FXR1 E2F6 CTD-2161E19.1 ARF4 ANP32B RBIS
RFXAP TMEM81 UBE2D1 HMGN4 CASP6 GCSHP5 CDK11A NTAQ1 RP11-62J1.3 UBE2E1 PIERCE2 KLF11 MTPN SHLD3 BTF3L4 NPIPA3 ZDHHC6 TSTD3P DNAJC14 HADH RP1-152L7.5 GLB1L BRK1 SLC35D2 ARL4A
CTA-253N17.1 CMAS DZIP1 TAB2 STX2 MCEE PGRMC2 SPATA9 TAF13 TIPRL TATDN2 XXYLT1 CTA-963H5.5 AZI2 UBLCP1 PPP6C ZNF354A RP11-501C14.7 SPATA24 CH17-260O16.1 BANF1P2 STMP1 P4HA1 ZFAND5 MICU2
NBPF8 MINPP1 NPIPA2 PJVK GNG5 DYNLT1 WDSUB1 ERLEC1P1 IDH1 DRAM2 MTRES1 EIF3E PIGV DNAJC25-GNG10 TMEM128 DGUOK NUFIP1 SRP54 ZNF57 TIPARP TFG L3MBTL3 ING2 ARL2-SNX15 RBBP9
SETD9 RWDD3 RPL9P29 AP3S1 OSTC TULP3 PIGF COPB1 IFT25 ARMCX6 SH3BGRL MORF4L2 EFNA4 RPL23AP49 RWDD4 GTF3C6 BTG3 RPL7P42 SYCE2 VN1R51P SARNP PLAA SS18L2 C6orf58 NUDT5
MMADHC ABRACL COX8C LTA4H FMNL2 UQCC6 DPAGT1 ZNF18 SPMIP4 RYK CYB561D1 TLCD4-RWDD3 MYCL PMS2P1 RP11-73M18.2 LEPROT SDCBP RP13-512J5.1 C1orf174 CMPK1 CLGN ZNF222 KYAT3 MED31 KRT10-AS1
SEC63 CASP3 CTD-2583A14.11 RP11-723O4.3 ACTL6A ZNF815P DORIP1 GOLT1B SLC39A7 PCDHB10 COQ5 TTC9C RRAGB TMEM253 ZBTB9 SERTAD3 UBE2G1 PDIA3 WDR5 RPL39 EFNA5 MTARC2 IFT80 FBXW8 LAPTM4A
RFESD SRP19 ZNF783 GTF3C4 CTD-2124B8.2 PRXL2A SIKE1 SF3B6 YME1L1 TDP2 NXT2 CTDSP2 CTD-2021K4.1 BIVM LMAN1 NRAS YAP1 SPIN1 CCDC59 CTC-428G20.1 TRMT10A MORN4 PDHB NAP1L1 PFN4
PRPS1P2 RP11-521C10.1 TMEM42 RP11-453E17.3 TCEAL9 ZNF664 WHR1 EIF2B1 ZKSCAN4 TAF11 SRSF9 SCYL2 IGF2BP3 SEC61G ASF1A RP3-417G15.1 RBMS1 NRBF2 SIRT1 MSTO2P SF3B4 ANKS6 UBE2J1 ABRAXAS2 CHMP7
GTF2H2B PUS3 CHRNA5 FKBPL RP11-311P8.2 AKIRIN1 ALG5 NIPSNAP2 SPDYE12 SH3GLB1 RPP38 NCBP2 SEPTIN2 DEPDC7 ZHX1-C8orf76 CENPS CYP2R1 CCNJL TPT1P8 RTRAF RP11-677M14.5 PPCS SFR1 RP11-20O24.4 EPX
ZNF425 DMRT3 WDR82 VSIG10L UBTD2 LRRC37A6P USP48 EIF2AK1 PTGES3L-AARSD1 KRCC1 YBEY NSUN7 FUCA2 POP5 PFDN6 CCDC160 AGER ECHDC1 TRAPPC2B RPAP3 UBE2A ZNF77 RP11-485M7.1 AC005517.3 RCN1P2
